adp metabolic process
Homo sapiens, Harmonizome dataset GO Biological Process Annotations 2015

The chemical reactions and pathways involving ADP, adenosine 5'-diphosphate. (Gene Ontology, GO_0046031)

Link: http://amigo.geneontology.org/amigo/term/GO:0046031
Set type: biological process

Genes (8):
- NUDT9 (nudix hydrolase 9)
- AK3 (adenylate kinase 3)
- AK9 (adenylate kinase 9)
- AK1 (adenylate kinase 1)
- AMPD3 (adenosine monophosphate deaminase 3)
- AK2 (adenylate kinase 2)
- BAD (BCL2 associated agonist of cell death)
- AK5 (adenylate kinase 5)
